Organism: Homo sapiens
Source: Harmonizome dataset HMDB Metabolites of Enzymes
Set type: metabolite
Association: protein-metabolite associations by manual literature curation
Measurement: association by literature curation

Genes (22):
- ABCC11 (ATP binding cassette subfamily C member 11)
- ABCC3 (ATP binding cassette subfamily C member 3)
- ABCC4 (ATP binding cassette subfamily C member 4 (PEL blood group))
- ABCG2 (ATP binding cassette subfamily G member 2 (JR blood group))
- CYP2E1 (cytochrome P450 family 2 subfamily E member 1)
- DHFR (dihydrofolate reductase)
- DHFR2 (dihydrofolate reductase 2)
- FOLR1 (folate receptor alpha)
- FOLR2 (folate receptor beta)
- FOLR3 (folate receptor gamma)
- FTCD (formimidoyltransferase cyclodeaminase)
- GGH (gamma-glutamyl hydrolase)
- GNMT (glycine N-methyltransferase)
- IZUMO1R (IZUMO1 receptor, JUNO)
- MTHFR (methylenetetrahydrofolate reductase)
- MTHFS (methenyltetrahydrofolate synthetase)
- SLC19A1 (solute carrier family 19 member 1)
- SLC19A2 (solute carrier family 19 member 2)
- SLC19A4P (solute carrier family 19 member 4, pseudogene)
- SLC22A6 (solute carrier family 22 member 6)
- SLC25A32 (solute carrier family 25 member 32)
- SLC46A1 (solute carrier family 46 member 1)

Gene list: Folic acid
An N-acyl-amino acid that is a form of the water-soluble vitamin B9. Its biologically active forms (tetrahydrofolate and others) are essential for nucleotide biosynthesis and homocysteine remethylation. (Chemical Entities of Biological Interest Ontology, CHEBI_27470)
Link: http://www.hmdb.ca/metabolites/HMDB00121
